mitochondrial neurodevelopmental disorder with abnormal movements and lactic acidosis, with or without seizures
Rattus norvegicus, Rat Genome Database disease ontology annotations

An autosomal recessive intellectual developmental disorder characterized by delayed psychomotor development, intellectual disability, and abnormal motor function, including hypotonia, dystonia, ataxia, and spasticity that has material basis in homozygous or compound heterozygous mutation in the WARS2 gene on chromosome 1p12.

Identifier: DOID:0070751
Synonyms: mitochondrial neurodevelopmental disorder with abnormal movements and lactic acidosis and with or without seizures; NEMMLAS; NEURODEVELOPMENTAL DISORDER, MITOCHONDRIAL, WITH ABNORMAL MOVEMENTS AND LACTIC ACIDOSIS, WITH OR WITHOUT SEIZURES
Parent terms: is a autosomal recessive intellectual developmental disorder
Evidence codes: ISO sequence orthology

Genes annotated directly (3):
- Elac2 (elaC ribonuclease Z 2): ISO from ClinVar PMID:28492532
- Kiz (kizuna centrosomal protein): ISO from ClinVar PMID:24680887
- Wars2 (tryptophanyl tRNA synthetase 2 (mitochondrial)): ISO from OMIM; ISO from ClinVar PMID:17576681
